# metanephric podocyte development (GO:0072249)

Organism: Homo sapiens
Source: miEAA, GO Annotations indirect mature

microRNAs (1):
hsa-miR-335-5p
